# Cell wall-bounded periplasmic space

Organism: Homo sapiens
Source: Enrichr library Jensen COMPARTMENTS
Set type: proteins located in a subcellular compartment
Resource: http://compartments.jensenlab.org/

Genes (13):
THBD, SNRPA, APOE, YARS2, PHEX, SNRNP40, TRPA1, TPM3, LALBA, TNNT1, PIAS2, F2, ZMIZ1
